BAHD1 (bromo adjacent homology domain containing 1)
Homo sapiens, TFLink, small- and large-scale evidence

Targets (58):
ABCC9, ANKFN1, ANP32D, ASB12, C10orf53, CCDC60, CHFR, CYSLTR2, EHBP1, ENO1, FYB1, GJA10, GJE1, GNPTG, IFNB1, KIFAP3, KRT25, KRTAP22-1, KRTAP26-1, KRTAP4-5, KRTAP6-2, LDHB, MYH14, MYO1H, NAP1L6P,
NHLH2, NPBWR1, NTMT2, OR7A10, OTOA, PCDHGB3, PENK, PIP5K1C, PLCE1, POLR3G, PRKAG2, PTP4A1, PTPRO, RHPN2, RNF130, RPP30, SCGN, SERPINB13, SLC35F3, SNAP91, TMEM233, TRPC7, TSR3, TUBGCP5, XKR6,
ZNF227, ZNF233, ZNF404, ZNF573, ZNF613, ZNF684, ZNF75A, ZNF780B
